Organism: Homo sapiens
Source: Enrichr library GO Molecular Function 2026
Set type: genes annotated to a Gene Ontology molecular function
Resource: http://www.geneontology.org/

Genes (21):
- APEX1 (apurinic/apyrimidinic endodeoxyribonuclease 1)
- DCLRE1A (DNA cross-link repair 1A)
- DCLRE1B (DNA cross-link repair 1B)
- DCLRE1C (DNA cross-link repair 1C)
- EXD2 (exonuclease 3'-5' domain containing 2)
- EXO1 (exonuclease 1)
- FEN1 (flap structure-specific endonuclease 1)
- MGME1 (mitochondrial genome maintenance exonuclease 1)
- MRE11 (MRE11 double strand break repair nuclease)
- NME1 (NME/NM23 nucleoside diphosphate kinase 1)
- NME5 (NME/NM23 family member 5)
- NME7 (NME/NM23 family member 7)
- NME8 (NME/NM23 family member 8)
- PLD3 (phospholipase D family member 3)
- PLD4 (phospholipase D family member 4)
- POLD1 (DNA polymerase delta 1, catalytic subunit)
- RAD9A (RAD9 checkpoint clamp component A)
- REXO2 (RNA exonuclease 2)
- TATDN1 (TatD DNase domain containing 1)
- TREX1 (three prime repair exonuclease 1)
- TREX2 (three prime repair exonuclease 2)

Set: DNA Exonuclease Activity, Producing 5'-Phosphomonoesters (GO:0016895)
